Gene set: OUMS23
Species: Homo sapiens
Database: Harmonizome dataset CCLE Cell Line Gene Mutation Profiles
Description: cell line derived from large_intestine (Cancer Cell Line Encyclopedia)
Set type: cell line
Association: gene-cell line associations by mutation of gene in cell line
Measurement: gene mutation by hybrid capture sequencing

Genes (94):
CLTC, BRAF, NCAM1, CCDC170, DGKB, NOTCH4, CDK12, CXCL12, PRKDC, GRIA3, CHD5, GUCY2C, CDH2, MAP3K8, CDH11, DSTYK, TNNI3K, RBBP8, MAP3K14, CLK4, ALS2, PAX3, BTG1, FMN2, HERC2,
RGL2, KLK7, NFKBIA, TP63, CDKL5, CEP43, MAML2, CRYBG1, AKAP9, ADAM28, ATM, AAK1, ALPK2, KMT2C, ILK, VDR, TESK1, ASPH, APC, GSDME, FN1, MAML3, TLK1, RPS6KA2, CTNNA2,
MECOM, NR1H2, STK25, ITPR2, ALPK1, MSH6, FOXP1, CDK18, CLTCL1, MAP3K1, BIRC6, VEGFC, TTN, LATS2, STK31, LRP1B, TGFB3, UNC79, CUBN, PKN3, ADGRG4, TFDP1, HIF1A, LETM2, NCOA3,
FLT4, TEC, PIK3C2G, EPHA6, ITGB1, AKAP4, AURKC, IL1B, ATP13A5, BRIP1, DYRK1A, DACH1, TP53, MAP3K4, RECQL4, PDE4DIP, PML, TRPS1, NFIA
